# type 1 galanin receptor binding

Organism: Rattus norvegicus
Source: Gene Ontology annotations
Aspect: molecular function
Evidence codes: IEA electronic annotation; ISO sequence orthology; ISS sequence or structural similarity

Binding to a type 1 galanin receptor.

Genes annotated directly (1):
- Gal (galanin and GMAP prepropeptide): enables, ISS; IEA; ISO

Identifier: GO:0031764
Parent terms: is a galanin receptor binding
